Organism: Homo sapiens
Source: Enrichr library Jensen COMPARTMENTS
Set type: proteins located in a subcellular compartment
Resource: http://compartments.jensenlab.org/

Genes (106):
UBA52, RPS15A, NUFIP1, RPL39L, RPS29, RPS9, RPS7, RPS16, RPL5, RPS15, RPL12, RPL31, RPL29, RPLP1, RPL18A, RPS25, RPS3, RPS11, COA1, RPS28, RPL6, RPL27A, RPL10L, RPS20, SURF6,
RPL7, RPL9, APOD, RPL36A, RPL18, RPL24, RPS27, RPL14, RPS12, RSL24D1, REPIN1, RPL22, RPL32, RPL11, RPL3, RPL21, RPL23A, RPL19, RPS4Y1, MRPS18A, HBA2, RPS27L, PPARGC1A, RPS14, RPL36,
RPL38, RPL26L1, RPS19, RPL13A, RPS4Y2, RPL30, RPS18, RPS10, RPL26, RPS26, EIF2AK4, RPL28, RPS13, FXR2, RPS21, RPL37, RPL13, RPS4X, RPS8, RPS17, RPL23, RPL10, RPS24, RPL34, RPS23,
METAP1, RPL39, RPL10A, RPL37A, NAA11, RPL7A, RPL41, RPLP0, RPL22L1, RPL17, RPL27, RPL7L1, ZNF622, RPSA, NAA10, RPLP2, RPL35A, FAU, HBA1, MRPL4, RPS2, RPL36AL, RPL35, RPL4, MRPS18C,
RPL8, RPS3A, RPL15, RPS5, RPS6, RPL3L

Set: Cytosolic ribosome
